Organism: Homo sapiens
Source: ChEA3 tissue library, hematopoietic
Content: genes co-expressed with the factor in samples of this tissue

Co-expressed genes (300):
RP11-440D17.1, RP11-377H23.1, AC152010.1, CYP2C61P, RP11-72I18.1, BNIP3P3, OR5M3, LL22NC03-23C6.15, OR1AC1P, OR10Q2P, RPS21P8, MTHFD2P3, RP11-72M10.7, CTA-221G9.10, SSX19P, RP11-172C16.5, RP11-147B8.2, OTX2P1, RP11-347H15.1, RP11-61D1.2, OR5B2, RPS26P45, RP1-321E8.5, RP4-800O15.3, SMARCE1P1,
RP11-815D16.1, RP5-1128N12.2, OR4A47, RP11-158N24.1, CT47A7, MTCO3P15, ABCA12, RP1-191J18.65, IRF2BP1, UBTFL5, RP11-72J9.1, SERPINA4, BOD1P1, RP11-383G10.1, KRT18P20, RP11-275N1.3, OR7G1, RGS21, KRT16P6, IFNA2, CTD-2146O16.1, POLR2M, AC107083.1, RP11-393N21.1, OR6E1P,
CTC-327F10.1, MTND4P7, IGLV10-67, AC018442.1, CARS1P2, RABEPKP1, RP11-547L9.1, RP11-29H23.7, RP11-586E1.1, CIDEA, EGLN1P1, SLC10A7, RP11-440D17.6, GPR152, MYMK, HSPD1P16, MRPL15P1, RP11-1029F8.1, RP11-58A17.2, RP11-30K9.7, MCF2L, NR2E1, ANP32CP, RPL17P50, DNAJB8,
JTB, POU3F1, PABPC1P6, MMP10, AC007742.3, ELOCP26, SCG5, RSPH4A, CFAP53P1, NLRP4, LMO1, GPR35, CFAP46, CTD-2104P17.1, OR2Y1, OR5D3, PSORS1C1, RP11-294C11.3, OR56B4, RP11-193H5.7, THTPA, IGLVIV-66-1, RP11-81M19.3, RPL23AP94, RP11-5A11.1,
OR5AK2, RP11-72M10.8, CEACAM18, DIAPH2, ECD, ASS1P9, C4BPB, ARF4P3, RP11-347C12.8, PNLIP, CT476828.1, CT476828.10, CT476828.12, CT476828.13, CT476828.14, CT476828.16, CT476828.17, CT476828.18, CT476828.19, CT476828.2, CT476828.23, CT476828.24, CT476828.25, CT476828.3, CT476828.4,
CT476828.6, CT476828.9, RP11-272G22.1, RP11-809H16.3, RP11-93K22.7, AC006133.7, IGHVIII-67-2, VN1R92P, USP9YP27, PRAMEF10, CYCSP8, OR2M7, SPANXN3, TUBB8P5, CPXCR1, OR10J7P, PGAM1P9, FSHB, SLC20A1P1, NVL, CST11, RP11-56P9.8, AARSD1, RAB28P3, RP11-395I6.1,
PDE6C, RP11-7G12.2, DPP3P1, TNPO1P3, DUX4L8, MTND4P31, ASCL3, EEF1A1P40, C3orf36, EIF4A2P5, HMGCL, SSU72L4, OR10P1, SOX3, VN1R34P, RP11-118M12.1, AQP12A, CA15P2, RP11-795A2.3, OR11K2P, RP13-26D14.2, RP11-305A4.5, LMAN1L, OR4D10, MTHFR,
OR4K14, ADAM3B, IFNA4, KIF6, DBX2, FAM166AP9, MMP23B, SPATA46, RP5-1056L3.3, TAS2R2, MBD3L4, BANF2, TRBV25OR9-2, RP11-189G24.2, FBXL12, SLC9B1P3, RP11-176H8.1, SNX20, MTND5P18, LDHD, ASS1P1, EXO5, RP11-852E15.1, SLC22A7, RP11-366M4.19,
AC092570.4, DUX4L25, DUX4L20, DUX4L22, DUX4L23, DUX4L24, AC008984.5, HNRNPCP9, OR1F2P, CDY5P, CDY9P, CH507-9B2.9, C11orf16, RP11-613H2.3, CH507-236L23.5, OR10G9, CLUHP5, RP11-1021O19.2, MED9, DEFB106A, PRR20A, PRR20B, PRR20D, PRR20E, OR7H1P,
TRIM48, MTCYBP31, CIBAR1, RP11-427E4.1, GUCY2EP, DAO, CYP2S1, KCNIP3, SRP54-AS1, C2CD4D, RP11-64D22.5, YBX1P5, BCAS1, H2AB3, RP5-867C24.1, AC007551.2, MTCYBP17, GMPSP1, SPO11, PABPC1P12, RP11-398J16.1, ORAI2, ACTG1P23, AK3P4, PGBD5,
MBD3L3, PPATP2, PABPC1P13, AC007322.1, VENTX, TM4SF4, PLK5, ZDBF2, HNRNPDLP4, OR4U1P, TRIM51DP, MRPS18C, ACBD7, E2F8, RP6-166C19.14, RP11-98J23.2, OR4A48P, PRR20C, SNX30, PATE4, OR10H3, RP11-707M1.7, CBX2, AQP12B, CICP11,
IL10, MIIP, LZTS1, HM190170.1, SPTLC1P3, CNOT6LP1, GALNT6, SLC17A2, RP11-395C3.1, DIRC1, RPS2P6, RP11-404F10.6, RP11-112N19.1, TAP2, GUSBP10, RP11-572M11.2, RECQL5, TRIM64DP, TOMM34, CLEC9A, PCBP3, TNFSF11, RP11-342F17.1, CHN1, RPS2P25

Transcription factor: FOXI2 (forkhead box I2)
